# negative regulation of Toll signaling pathway (GO:0045751)

Organism: Drosophila melanogaster
Source: FlyEnrichr library GO Biological Process GeneRIF Predicted zscore
Set type: genes predicted for the term from their co-expression with genes already linked to it

Genes (96):
- Dark (Death-associated APAF1-related killer)
- scaf (scarface)
- cora (coracle)
- CDase (Ceramidase)
- Stam (Signal transducing adaptor molecule)
- Hnf4 (Hepatocyte nuclear factor 4)
- Dscam1 (Down syndrome cell adhesion molecule 1)
- mop (myopic)
- Opa1 (Optic atrophy 1)
- pirk (poor Imd response upon knock-in)
- LKRSDH (Lysine ketoglutarate reductase/saccharopine dehydrogenase)
- MTF-1 (Metal response element-binding Transcription Factor-1)
- kuz (kuzbanian)
- RhoGAP18B (Rho GTPase activating protein at 18B)
- Rip11 (Rab11 interacting protein)
- Gtpx (Glutathione peroxidase homolog with thioredoxin peroxidase activity)
- Gclc (Glutamate-cysteine ligase catalytic subunit)
- PGRP-LA (Peptidoglycan recognition protein LA)
- Pak3 (Pak3)
- Tep4 (Thioester-containing protein 4)
- alpha-Spec (alpha Spectrin)
- Apc (APC-like)
- IP3K2 (Inositol 1,4,5-triphosphate kinase 2)
- shrb (shrub)
- l(2)gd1 (lethal (2) giant discs 1)
- pigs (pickled eggs)
- step (steppke)
- PAPLA1 (Phosphatidic Acid Phospholipase A1)
- Ets21C (Ets at 21C)
- Spn42Da (Serpin 42Da)
- Atg2 (Autophagy-related 2)
- Hipk (Homeodomain interacting protein kinase)
- spg (sponge)
- dl (dorsal)
- Moe (Moesin)
- kibra (kibra)
- MAPk-Ak2 (MAP kinase activated protein-kinase-2)
- egr (eiger)
- EndoGI (Endonuclease G inhibitor)
- kst (karst)
- Sara (Smad anchor for receptor activation)
- Jra (Jun-related antigen)
- cindr (CIN85 and CD2AP related)
- SREBP (Sterol regulatory element binding protein)
- trio (trio)
- fray (frayed)
- CtsL1 (Cathepsin L1)
- yata (yata)
- loco (locomotion defects)
- C3G (C3G guanyl-nucleotide exchange factor)
- htt (huntingtin)
- CrebB (Cyclic-AMP response element binding protein B)
- Xbp1 (X box binding protein-1)
- Pat1 (Protein interacting with APP tail-1)
- PGRP-LF (Peptidoglycan recognition protein LF)
- cbt (cabut)
- ena (enabled)
- cv-2 (crossveinless 2)
- RtGEF (Rho-type guanine nucleotide exchange factor)
- AGO2 (Argonaute 2)
- cher (cheerio)
- Itpr (Inositol 1,4,5,-trisphosphate receptor)
- ush (u-shaped)
- upd3 (unpaired 3)
- mys (myospheroid)
- shn (schnurri)
- Gale (UDP-galactose 4'-epimerase)
- Myo31DF (Myosin 31DF)
- pes (peste)
- Dif (Dorsal-related immunity factor)
- Socs36E (Suppressor of cytokine signaling at 36E)
- spz (spatzle)
- mbc (myoblast city)
- subdued (subdued)
- cpa (capping protein alpha)
- pnr (pannier)
- Xrp1 (Xrp1)
- ALiX (ALG-2 interacting protein X)
- Rel (Relish)
- puc (puckered)
- kay (kayak)
- Myd88 (Myd88)
- raw (raw)
- Stat92E (Signal-transducer and activator of transcription protein at 92E)
- Graf (GTPase regulator associated with FAK)
- mon2 (monensin sensitivity 2)
- Idgf3 (Imaginal disc growth factor 3)
- pnt (pointed)
- Pvr (PDGF- and VEGF-receptor related)
- stac (staccato)
- Vps13 (Vacuolar protein sorting 13)
- CG3251 (uncharacterized protein)
- Strica (Ser/Thr-rich caspase)
- Akt (Akt kinase)
- Swip-1 (Swiprosin-1)
- scf (supercoiling factor)
